microRNA set: GO0014068 positive regulation of phosphatidylinositol 3 kinase cascade
Species: Mus musculus
Database: miEAA, miRWalk GO mature

microRNAs (23):
- mmu-let-7b-5p
- mmu-miR-124-3p
- mmu-miR-145a-5p
- mmu-miR-149-5p
- mmu-miR-150-5p
- mmu-miR-15a-5p
- mmu-miR-181a-5p
- mmu-miR-1a-3p
- mmu-miR-200a-3p
- mmu-miR-200b-3p
- mmu-miR-200c-3p
- mmu-miR-223-3p
- mmu-miR-24-3p
- mmu-miR-31-5p
- mmu-miR-324-3p
- mmu-miR-340-5p
- mmu-miR-34b-5p
- mmu-miR-362-5p
- mmu-miR-375-3p
- mmu-miR-429-3p
- mmu-miR-541-5p
- mmu-miR-7b-5p
- mmu-miR-9-5p
